secondary amenorrhea
Homo sapiens, Harmonizome dataset HPO Gene-Disease Associations

Link: http://compbio.charite.de/hpoweb/showterm?id=HP:0000869
Set type: phenotype
Association: gene-phenotype associations by mapping disease genes to disease phenotypes
Measurement: association by data aggregation

Genes (19):
- ANTXR1 (ANTXR cell adhesion molecule 1)
- BMP15 (bone morphogenetic protein 15)
- CLPP (caseinolytic mitochondrial matrix peptidase proteolytic subunit)
- EIF2B1 (eukaryotic translation initiation factor 2B subunit alpha)
- EIF2B2 (eukaryotic translation initiation factor 2B subunit beta)
- EIF2B3 (eukaryotic translation initiation factor 2B subunit gamma)
- EIF2B4 (eukaryotic translation initiation factor 2B subunit delta)
- EIF2B5 (eukaryotic translation initiation factor 2B subunit epsilon)
- FMR1 (fragile X messenger ribonucleoprotein 1)
- FSHR (follicle stimulating hormone receptor)
- HARS2 (histidyl-tRNA synthetase 2, mitochondrial)
- HSD17B4 (hydroxysteroid 17-beta dehydrogenase 4)
- LARS2 (leucyl-tRNA synthetase 2, mitochondrial)
- LMNA (lamin A/C)
- NR5A1 (nuclear receptor subfamily 5 group A member 1)
- PAPSS2 (3'-phosphoadenosine 5'-phosphosulfate synthase 2)
- POLG (DNA polymerase gamma, catalytic subunit)
- PSMC3IP (PSMC3 interacting protein)
- WRN (WRN RecQ like helicase)
